# GI1

Organism: Homo sapiens
Source: Harmonizome dataset CCLE Cell Line Gene Expression Profiles
Set type: cell line
Association: gene-cell line associations by differential expression of gene across cell lines
Measurement: gene expression by microarray

A immortal human brain-derived cell line cell that has the characteristics: Human glioma separated from gliosarcoma. (Cell Line Ontology, CLO_0050634)

High expression (148):
LOC100507530, LOC285593, NETO2, ZZZ3, MYSM1, SNUPN, PIGK, ANKRD50, TP53BP1, HHIPL2, NT5DC2, SCN10A, SCARA3, PTPN9, OMA1, MORF4L1, APCDD1L, SLC22A3, METTL21C, CRABP2, MEIS2, LOC100130111, TRIP13, SUGT1, WNT10B,
ASPG, RXFP3, CAMK2A, SPACA1, RFX1, KRT38, SLC22A8, LINC01599, GUCY1A2, ARSI, MGC15885, JUN, LOC100507461, PLD3, ASB5, MGC24103, PCOLCE, PCDHGB7, CDK15, ADCY8, ZNF804B, NMBR, BRD7P3, MXRA5, PSMA4,
C20orf173, MATN2, RBIS, BAALC, LOC100129476, HIPK4, WFDC6, OLFML3, SPEG, SPINDOC, KCNK13, UBE2V2, TRIM55, GASK1B, MS4A15, TWIST1, PXT1, FRMD4A, ADRB3, CCIN, HOXA5, HOXA2, PSD3, TRAV17, COL3A1,
LOC100507534, COLEC12, PGK2, LOC157273, FLJ32790, KLHL4, DES, IMPG2, LINC01561, BDKRB1, ZFHX4, HECW1, HOXB2, SLC22A1, GORAB, PSMC3IP, LOC51145, FGGY, WNT3, HTR7, HS3ST3A1, SPATA31F2P, PTK7, BNC2, PYGM,
LOC100506016, DDI1, PKD1L1-AS1, ATP2B4, PICSAR, MYBPH, FLRT2, POLR2J, PAGE1, FERD3L, CIMIP1, NEFL, DIPK2B, TAF6, FBP2, NCS1, GSK3A, GIP, MOV10L1, MSC, GPALPP1, ARGLU1-DT, CACNG1, KANK4, ZNF70,
ZMAT4, IL21, TVP23A, NNAT, CBLB, ENKUR, MRGPRX2, ADAMTS16, P2RX3, ARMCX4, GTF2E2, LOC285768, PSMC2, PRCD, ZBTB12, PHOX2A, MFAP1, LOC728084, GPAM, PPP2CB, HSPB7, REG1CP, ZNF843

Low expression (65):
- DKFZP586I1420 (uncharacterized protein DKFZp586I1420)
- SRSF8 (serine and arginine rich splicing factor 8)
- ZBTB44 (zinc finger and BTB domain containing 44)
- ZNRF2 (zinc and ring finger 2)
- MAP3K1 (mitogen-activated protein kinase kinase kinase 1)
- GPR25 (G protein-coupled receptor 25)
- PPTC7 (protein phosphatase targeting COQ7)
- CBX7 (chromobox 7)
- LARP1B (La ribonucleoprotein 1B)
- SEPSECS (Sep (O-phosphoserine) tRNA:Sec (selenocysteine) tRNA synthase)
- GNGT1 (G protein subunit gamma transducin 1)
- P2RX4 (purinergic receptor P2X 4)
- RNF141 (ring finger protein 141)
- MIR205HG (MIR205 host gene)
- OTUD1 (OTU deubiquitinase 1)
- RIOX1 (ribosomal oxygenase 1)
- MIF4GD (MIF4G domain containing)
- AGTPBP1 (ATP/GTP binding carboxypeptidase 1)
- LRBA (LPS responsive beige-like anchor protein)
- AFTPH (aftiphilin)
- RNF103 (ring finger protein 103)
- PPP1R13B (protein phosphatase 1 regulatory subunit 13B)
- SDHAF3 (succinate dehydrogenase complex assembly factor 3)
- PSMB9 (proteasome 20S subunit beta 9)
- CATSPER3 (cation channel sperm associated 3)
- ERVW-1 (endogenous retrovirus group W member 1, envelope)
- VPS29 (VPS29 retromer complex component)
- BRAP (BRCA1 associated protein)
- PDCD6 (programmed cell death 6)
- DNAJC6 (DnaJ heat shock protein family (Hsp40) member C6)
- TMEM129 (transmembrane protein 129, E3 ubiquitin ligase)
- PNP (purine nucleoside phosphorylase)
- PKP4 (plakophilin 4)
- BST1 (bone marrow stromal cell antigen 1)
- ZFP36L2 (ZFP36 like 2 zinc finger CCCH-type)
- PPP1R2 (protein phosphatase 1 regulatory inhibitor subunit 2)
- SCGB2A2 (secretoglobin family 2A member 2)
- CACNG7 (calcium voltage-gated channel auxiliary subunit gamma 7)
- KDM3A (lysine demethylase 3A)
- NHERF1 (NHERF family PDZ scaffold protein 1)
- NSUN4 (NOP2/Sun RNA methyltransferase 4)
- DUSP22 (dual specificity phosphatase 22)
- SYNGR2 (synaptogyrin 2)
- PODXL (podocalyxin like)
- GPBP1L1 (GC-rich promoter binding protein 1 like 1)
- CNOT11 (CCR4-NOT transcription complex subunit 11)
- NUDT7 (nudix hydrolase 7)
- ZNF274 (zinc finger protein 274)
- DHH (desert hedgehog signaling molecule)
- SLC33A1 (solute carrier family 33 member 1)
- DENND11 (DENN domain containing 11)
- CCDC198 (coiled-coil domain containing 198)
- WDR31 (WD repeat domain 31)
- SLC48A1 (solute carrier family 48 member 1)
- MKNK1 (MAPK interacting serine/threonine kinase 1)
- GMDS (GDP-mannose 4,6-dehydratase)
- APLP2 (amyloid beta precursor like protein 2)
- ARRDC1 (arrestin domain containing 1)
- MIR205 (microRNA 205)
- LRRC8D (leucine rich repeat containing 8 VRAC subunit D)
- MKNK2 (MAPK interacting serine/threonine kinase 2)
- PPP3R1 (protein phosphatase 3 regulatory subunit B, alpha)
- CHRNB4 (cholinergic receptor nicotinic beta 4 subunit)
- PURA (purine rich element binding protein A)
- TMEM156 (transmembrane protein 156)
